Organism: Mus musculus
Source: Gene Ontology annotations
Aspect: biological process
Evidence codes: IBA biological aspect of ancestor; IEA electronic annotation; IMP mutant phenotype; ISO sequence orthology

Genes annotated directly (2):
- Prom2 (prominin 2): involved in, IEA; ISO
- Unc119 (unc-119 lipid binding chaperone): involved in, IMP PMID:19781630; IBA

GO term: negative regulation of caveolin-mediated endocytosis
Any process that stops, prevents or reduces the frequency, rate or extent of caveolin-mediated endocytosis.
Identifier: GO:2001287
Synonyms: negative regulation of caveolae-dependent endocytosis; negative regulation of caveolae-mediated endocytosis; negative regulation of caveolin-dependent endocytosis
Parent terms: is a negative regulation of endocytosis; is a regulation of caveolin-mediated endocytosis
Regulates: negatively regulates caveolin-mediated endocytosis
